metal resistance: increased (cobalt(2+) sulfate)
Saccharomyces cerevisiae S288C, Saccharomyces Genome Database phenotype annotations

Parent terms: is a metal resistance: increased

Genes whose perturbation gives this phenotype (1):
- PHO84 (phosphate transporter PHO84): null, classical genetics PMID:12923174
